# secretory granule

Organism: Xenopus tropicalis
Source: Gene Ontology annotations
Aspect: cellular component
Evidence codes: IBA biological aspect of ancestor; IEA electronic annotation

A small subcellular vesicle, surrounded by a membrane, that is formed from the Golgi apparatus and contains a highly concentrated protein destined for secretion. Secretory granules move towards the periphery of the cell and upon stimulation, their membranes fuse with the cell membrane, and their protein load is exteriorized. Processing of the contained protein may take place in secretory granules.

Genes annotated directly: located in, IEA (5):
chga, rab3d, slc17a9, ccer2, scg5

Genes annotated directly: located in, IEA | is active in, IBA (5):
- chgb (chromogranin B)
- ptprn (protein tyrosine phosphatase receptor type N)
- ptprn2 (protein tyrosine phosphatase receptor type N2)
- rab11fip5 (RAB11 family interacting protein 5 (class 1))
- scg2 (secretogranin II)

Genes annotated directly: is active in, IBA (10):
- avp (arginine vasopressin)
- ebag9 (estrogen receptor binding site associated, antigen, 9)
- gal (galanin/GMAP prepropeptide)
- oxt (oxytocin/neurophysin I prepropeptide)
- snapin (SNAP-associated protein)
- stxbp1 (syntaxin binding protein 1)
- stxbp2 (syntaxin binding protein 2)
- stxbp3 (syntaxin binding protein 3)
- tmprss4 (transmembrane serine protease 4)
- trh (thyrotropin-releasing hormone)

Further genes annotated to more specific terms (76):
LOC100127766, rab14, rab2b, LOC105945848, rab4b, LOC100486017, slc30a5, sycn, cyb561, astl2d, dld, acrbpl.3, calr, dnajc5, astl2d.2, astl2d.4, astl2d.3, LOC613063, itpr1, itpr3, astl2g, enkur, tll1, acrbpl.2, racgap1,
penk, slc30a2, syt9, astl3b.4, accsl2, astl2f, rab2a, ctsd, spaca9, syt1, atp8a1, vamp8, syt5, syt8, astl2a, zpbp2, morn3, stau1, LOC100497338, slc30a8, astl3a.3, spam1, myh9, pnlip, acrbp,
ica1, ift20, pcsk1, astl2c, sycn.3, scg3, dnm1, iqub, dbh, acrbpl, astl2b, astl2d.5, syt13, hexb, scnn1a, calr3, pdyn, moxd1, astl3a, itpr2, clu, anxa4, trim36, golga1, tll2l,
syt2

Identifier: GO:0030141
Parent terms: is a secretory vesicle; part of endomembrane system
Child terms with annotated genes: acrosomal vesicle (18); secretory granule membrane (25); dense core granule (9); insulin-responsive compartment (2); secretory granule lumen (4); chromaffin granule (12); zymogen granule (6); lamellar body (2); cortical granule (21); mucin granule (1)
